Suid herpesvirus 1 (strain Rice): curated Gene Ontology annotations
Source: UniProt-GOA
Evidence codes: IDA direct assay; ISS sequence or structural similarity

symbiont entry into host cell (biological process, GO:0046718)
- P07645 (Envelope glycoprotein D): involved in, IDA PMID:28542478; involved in, IDA PMID:38030279

receptor ligand activity (molecular function, GO:0048018)
- P07645: enables, IDA (has input UniProtKB:Q15223; part of symbiont entry into host cell) PMID:28542478; enables, IDA (has input UniProtKB:Q9GL76; part of symbiont entry into host cell) PMID:28542478; enables, IDA (has input UniProtKB:Q9JKF6; part of symbiont entry into host cell) PMID:38030279

virion membrane (cellular component, GO:0055036)
- P07645: located in, ISS
